cellular response to glutathione
Homo sapiens, Gene Ontology annotations

Any process that results in a change in state or activity of a cell (in terms of movement, secretion, enzyme production, gene expression, etc.) as a result of a glutathione stimulus.

Identifier: GO:0072753
Parent terms: is a response to glutathione; is a cellular response to nitrogen compound; is a cellular response to oxygen-containing compound
Aspect: biological process
Evidence codes: IDA direct assay

Genes annotated directly (1):
- AFG3L2 (AFG3 like matrix AAA peptidase subunit 2): involved in, IDA PMID:37917749; IDA PMID:38157846
